# AKAP6

Organism: Homo sapiens
Source: miEAA, NPInter mature

microRNAs (69):
- hsa-miR-103a-2-5p
- hsa-miR-106a-3p
- hsa-miR-106b-3p
- hsa-miR-107
- hsa-miR-1184
- hsa-miR-1208
- hsa-miR-1252-5p
- hsa-miR-1298-5p
- hsa-miR-1322
- hsa-miR-136-3p
- hsa-miR-138-2-3p
- hsa-miR-141-3p
- hsa-miR-142-3p
- hsa-miR-143-3p
- hsa-miR-147a
- hsa-miR-17-3p
- hsa-miR-181a-2-3p
- hsa-miR-181a-3p
- hsa-miR-181b-5p
- hsa-miR-181c-3p
- hsa-miR-181d-5p
- hsa-miR-197-3p
- hsa-miR-200a-3p
- hsa-miR-2052
- hsa-miR-20a-3p
- hsa-miR-20b-3p
- hsa-miR-224-3p
- hsa-miR-27a-3p
- hsa-miR-27b-3p
- hsa-miR-3074-3p
- hsa-miR-30c-1-3p
- hsa-miR-30c-2-3p
- hsa-miR-3171
- hsa-miR-340-3p
- hsa-miR-34c-3p
- hsa-miR-412-3p
- hsa-miR-4262
- hsa-miR-4311
- hsa-miR-432-3p
- hsa-miR-485-3p
- hsa-miR-488-3p
- hsa-miR-505-3p
- hsa-miR-513a-3p
- hsa-miR-513b-5p
- hsa-miR-519d-3p
- hsa-miR-521
- hsa-miR-526b-3p
- hsa-miR-548a-5p
- hsa-miR-548b-3p
- hsa-miR-548c-3p
- hsa-miR-548d-3p
- hsa-miR-548g-3p
- hsa-miR-548h-5p
- hsa-miR-548i
- hsa-miR-548j-5p
- hsa-miR-548k
- hsa-miR-548l
- hsa-miR-548n
- hsa-miR-548w
- hsa-miR-559
- hsa-miR-570-3p
- hsa-miR-576-3p
- hsa-miR-581
- hsa-miR-589-3p
- hsa-miR-603
- hsa-miR-657
- hsa-miR-767-3p
- hsa-miR-888-3p
- hsa-miR-93-3p
